# (R)-FLECAINIDE

Organism: Homo sapiens
Source: DGIdb

Targets (4):
- CYP2C19 (cytochrome P450 family 2 subfamily C member 19): DTC
- CYP2C9 (cytochrome P450 family 2 subfamily C member 9): DTC
- CYP2D6 (cytochrome P450 family 2 subfamily D member 6 (gene/pseudogene)): DTC
- TSHR (thyroid stimulating hormone receptor): DTC
